Organism: Mus musculus
Source: Mouse Genome Informatics, Mammalian Phenotype annotations of single-gene genotypes

Genes whose perturbation gives this phenotype (1):
- Hyal2 (hyaluronoglucosaminidase 2): Hyal2<tm1.1Bfla>/Hyal2<tm1.1Bfla> PMID:28081210

Phenotype: head mesenchyme hyperplasia
increase in the number of normal cells in normal arrangement in the head mesenchyme, typically resulting in increased size
Identifier: MP:0013201
Synonyms: cephalic mesenchyme hyperplasia; cranial mesenchyme hyperplasia; hyperplastic cephalic mesenchyme; hyperplastic cranial mesenchyme; hyperplastic head mesenchyme; increased cephalic mesenchyme cellularity
Parent terms: is a abnormal head mesenchyme morphology
